alternating esotropia
Rattus norvegicus, Rat Genome Database disease ontology annotations

Identifier: DOID:9888
Parent terms: is a esotropia
Evidence codes: ISO sequence orthology

Genes annotated directly (5):
- Adar (adenosine deaminase, RNA-specific): ISO from ClinVar PMID:25741868
- Atp1a2 (ATPase Na+/K+ transporting subunit alpha 2): ISO from ClinVar PMID:25741868
- Mecp2 (methyl CpG binding protein 2): ISO from ClinVar PMID:19234536
- Vwf (von Willebrand factor): ISO from ClinVar PMID:16985174
- Hecw2 (HECT, C2 and WW domain containing E3 ubiquitin protein ligase 2): ISO from ClinVar PMID:25741868
